Organism: Saccharomyces cerevisiae
Source: TFLink, small-scale evidence

Targets (85):
- ACC1 (acetyl-CoA carboxylase ACC1): array technology/partial DNA sequence identification by hybridization,chromatin immunoprecipitation array,chromatin immunoprecipitation assay,northern blot [Yeastract]; PMID 12399584, 24456840, 15343339, 30073202, 8098707, 8098709 and 2 more
- ACS2 (acetate--CoA ligase ACS2): tag visualisation by enzyme assay [Yeastract]; PMID 24170807, 9326360
- AHA1 (Aha1p): experimental interaction detection [Yeastract]; PMID 22057011, 24170807
- ARG4 (argininosuccinate lyase ARG4): array technology/partial DNA sequence identification by hybridization,chromatin immunoprecipitation array,chromatin immunoprecipitation assay,tag visualisation by enzyme assay [Yeastract]; PMID 12399584, 24456840, 16880382, 30073202, 16034810, 24170807
- ARG82 (inositol polyphosphate multikinase): reverse transcription pcr [Yeastract]; PMID 21538248, 24170807
- AYR1 (acylglycerone-phosphate reductase): experimental interaction detection [Yeastract]; PMID 22057011, 24170807
- CDS1 (phosphatidate cytidylyltransferase): array technology/partial DNA sequence identification by hybridization,chromatin immunoprecipitation array,chromatin immunoprecipitation assay,reverse transcription pcr [Yeastract]; PMID 12399584, 24456840, 15343339, 30073202, 16709784, 16880382 and 2 more
- CHO1 (CDP-diacylglycerol-serine O-phosphatidyltransferase): array technology/partial DNA sequence identification by hybridization,chromatin immunoprecipitation assay,northern blot,reverse transcription pcr [Yeastract]; PMID 24456840, 16880382, 30073202, 24170807, 3031455, 21538248
- CHO2 (phosphatidylethanolamine N-methyltransferase): array technology/partial DNA sequence identification by hybridization,chromatin immunoprecipitation assay,northern blot,reverse transcription pcr [Yeastract]; PMID 24456840, 16880382, 30073202, 8188619, 24170807, 21538248
- CIT2 (citrate (Si)-synthase CIT2): chromatin immunoprecipitation assay,tag visualisation by enzyme assay [Yeastract]; PMID 24170807, 20162531, 30073202
- CKI1 (bifunctional choline kinase/ethanolamine kinase CKI1): array technology/partial DNA sequence identification by hybridization,chromatin immunoprecipitation assay,northern blot,reverse transcription pcr,tag visualisation by enzyme assay [Yeastract]; PMID 24456840, 16880382, 30073202, 8188619, 24170807, 21538248 and 1 more
- CPT1 (diacylglycerol cholinephosphotransferase): array technology/partial DNA sequence identification by hybridization,chromatin immunoprecipitation array,chromatin immunoprecipitation assay,reverse transcription pcr [Yeastract]; PMID 24456840, 15343339, 30073202, 24170807, 21538248
- DGA1 (diacylglycerol O-acyltransferase): experimental interaction detection,reverse transcription pcr [Yeastract]; PMID 21538248, 22057011, 24170807
- DPP1 (bifunctional diacylglycerol diphosphate phosphatase/phosphatidate phosphatase): reverse transcription pcr,tag visualisation by enzyme assay [Yeastract]; PMID 21538248, 11016943, 24170807
- DYN2 (dynein light chain): experimental interaction detection [Yeastract]; PMID 22057011, 24170807
- ECT1 (ethanolamine-phosphate cytidylyltransferase): reverse transcription pcr [Yeastract]; PMID 21538248, 24170807
- EKI1 (bifunctional choline kinase/ethanolamine kinase EKI1): array technology/partial DNA sequence identification by hybridization,chromatin immunoprecipitation array,chromatin immunoprecipitation assay,reverse transcription pcr,tag visualisation by enzyme assay [Yeastract]; PMID 12399584, 15343339, 15201274, 16880382, 30073202, 24170807 and 1 more
- ELO1 (fatty acid elongase ELO1): array technology/partial DNA sequence identification by hybridization,reverse transcription pcr [Yeastract]; PMID 24170807, 21538248, 16880382
- EPT1 (bifunctional diacylglycerol cholinephosphotransferase/ethanolaminephosphotransferase): array technology/partial DNA sequence identification by hybridization,chromatin immunoprecipitation assay,reverse transcription pcr [Yeastract]; PMID 30073202, 21538248, 24170807, 24456840
- ERG1 (squalene monooxygenase): chromatin immunoprecipitation assay,experimental interaction detection [Yeastract]; PMID 24170807, 22057011, 30073202
- ERG20 (bifunctional (2E,6E)-farnesyl diphosphate synthase/dimethylallyltranstransferase): chromatin immunoprecipitation assay,reverse transcription pcr,tag visualisation by enzyme assay [Yeastract]; PMID 24170807, 21538248, 16034810, 30073202
- ERG27 (3-keto-steroid reductase): experimental interaction detection [Yeastract]; PMID 22057011, 24170807
- ERG3 (C-5 sterol desaturase): chromatin immunoprecipitation assay,reverse transcription pcr [Yeastract]; PMID 24170807, 21538248, 30073202
- ERG5 (C-22 sterol desaturase): chromatin immunoprecipitation assay,reverse transcription pcr [Yeastract]; PMID 24170807, 21538248, 30073202
- ERG6 (sterol 24-C-methyltransferase): chromatin immunoprecipitation assay,experimental interaction detection,reverse transcription pcr [Yeastract]; PMID 24170807, 21538248, 22057011, 30073202
- ERG7 (lanosterol synthase ERG7): experimental interaction detection [Yeastract]; PMID 22057011, 24170807
- ERG9 (bifunctional farnesyl-diphosphate farnesyltransferase/squalene synthase): tag visualisation by enzyme assay [Yeastract]; PMID 10209263, 24170807
- FAA1 (long-chain fatty acid-CoA ligase FAA1): array technology/partial DNA sequence identification by hybridization,chromatin immunoprecipitation array,chromatin immunoprecipitation assay,experimental interaction detection [Yeastract]; PMID 15343339, 20385592, 30073202, 22057011, 24170807
- FAA4 (long-chain fatty acid-CoA ligase FAA4): chromatin immunoprecipitation assay,experimental interaction detection [Yeastract]; PMID 24170807, 22057011, 30073202
- FAB1 (1-phosphatidylinositol-3-phosphate 5-kinase): chromatin immunoprecipitation assay,reverse transcription pcr [Yeastract]; PMID 24170807, 21538248, 30073202
- FAR8 (Far8p): chromatin immunoprecipitation assay,tag visualisation by enzyme assay [Yeastract]; PMID 24170807, 16034810, 30073202
- FAS1 (tetrafunctional fatty acid synthase subunit FAS1): array technology/partial DNA sequence identification by hybridization,chromatin immunoprecipitation array,chromatin immunoprecipitation assay,reverse transcription pcr [Yeastract]; PMID 12399584, 24456840, 15343339, 11713312, 30073202, 16709784 and 2 more
- FAS2 (trifunctional fatty acid synthase subunit FAS2): array technology/partial DNA sequence identification by hybridization,chromatin immunoprecipitation array,chromatin immunoprecipitation assay,reverse transcription pcr [Yeastract]; PMID 12399584, 24456840, 15343339, 20385592, 11713312, 30073202 and 3 more
- FAT1 (long-chain fatty acid transporter FAT1): experimental interaction detection [Yeastract]; PMID 22057011, 24170807
- GAT1 (Gat1p): chromatin immunoprecipitation assay,experimental interaction detection [Yeastract]; PMID 24170807, 22057011, 30073202
- GIT1 (Git1p): chromatin immunoprecipitation array,chromatin immunoprecipitation assay,tag visualisation by enzyme assay [Yeastract]; PMID 15145930, 15343339, 24170807, 30073202
- GPD2 (glycerol-3-phosphate dehydrogenase (NAD(+)) GPD2): chromatin immunoprecipitation assay,tag visualisation by enzyme assay [Yeastract]; PMID 24170807, 16034810, 30073202
- GPT2 (bifunctional glycerol-3-phosphate/glycerone-phosphate O-acyltransferase GPT2): chromatin immunoprecipitation assay,experimental interaction detection [Yeastract]; PMID 24170807, 22057011, 30073202
- GUT1 (glycerol kinase): chromatin immunoprecipitation assay,tag visualisation by enzyme assay [Yeastract]; PMID 24170807, 30073202, 10536147
- HNM1 (Hnm1p): chromatin immunoprecipitation assay,tag visualisation by enzyme assay [Yeastract]; PMID 24170807, 30073202, 8264542
- HSC82 (Hsp90 family chaperone HSC82): array technology/partial DNA sequence identification by hybridization,chromatin immunoprecipitation assay,experimental interaction detection [Yeastract]; PMID 24456840, 20385592, 30073202, 22057011, 24170807
- HSP82 (Hsp90 family chaperone HSP82): array technology/partial DNA sequence identification by hybridization,experimental interaction detection [Yeastract]; PMID 20385592, 22057011, 24170807
- HXK2 (hexokinase 2): reverse transcription pcr [Yeastract]; PMID 21538248, 24170807
- INM1 (inositol monophosphate 1-phosphatase INM1): quantitative reverse transcription pcr,reverse transcription pcr [Yeastract]; PMID 25211324, 21538248, 24170807
- INO1 (inositol-3-phosphate synthase INO1): array technology/partial DNA sequence identification by hybridization,chromatin immunoprecipitation array,chromatin immunoprecipitation assay,northern blot,quantitative reverse transcription pcr,reverse transcription pcr,tag visualisation by enzyme assay [Yeastract]; PMID 24456840, 8125958, 20018175, 19602510, 15343339, 30073202 and 8 more
- ITR1 (myo-inositol transporter ITR1): chromatin immunoprecipitation array,chromatin immunoprecipitation assay,northern blot,reverse transcription pcr [Yeastract]; PMID 12399584, 15343339, 30073202, 16709784, 24170807, 8294482 and 1 more
- ITR2 (myo-inositol transporter ITR2): reverse transcription pcr [Yeastract]; PMID 21538248, 24170807
- KCS1 (inositol polyphosphate kinase KCS1): reverse transcription pcr [Yeastract]; PMID 21538248, 24170807
- LDH1 (triacylglycerol lipase): experimental interaction detection [Yeastract]; PMID 22057011, 24170807
- LPP1 (phosphatidate phosphatase LPP1): array technology/partial DNA sequence identification by hybridization,reverse transcription pcr [Yeastract]; PMID 24170807, 21538248, 24456840
- LSB6 (1-phosphatidylinositol 4-kinase LSB6): chromatin immunoprecipitation assay,reverse transcription pcr [Yeastract]; PMID 24170807, 21538248, 30073202
- MSS4 (1-phosphatidylinositol-4-phosphate 5-kinase): chromatin immunoprecipitation assay,reverse transcription pcr [Yeastract]; PMID 24170807, 21538248, 30073202
- NTE1 (lysophospholipase): reverse transcription pcr [Yeastract]; PMID 21538248, 24170807
- OLE1 (stearoyl-CoA 9-desaturase): chromatin immunoprecipitation assay,reverse transcription pcr,tag visualisation by enzyme assay [Yeastract]; PMID 24170807, 21538248, 16034810, 30073202
- OPI1 (transcriptional regulator OPI1): array technology/partial DNA sequence identification by hybridization,chromatin immunoprecipitation array,chromatin immunoprecipitation assay,tag visualisation by enzyme assay [Yeastract]; PMID 24456840, 15343339, 30073202, 24170807, 27743455, 10407264
- OPI3 (bifunctional phosphatidyl-N-methylethanolamine N-methyltransferase/phosphatidyl-N-dimethylethanolamine N-methyltransferase): array technology/partial DNA sequence identification by hybridization,chromatin immunoprecipitation assay,northern blot,reverse transcription pcr [Yeastract]; PMID 24456840, 30073202, 8188619, 24170807, 21538248
- ORM2 (sphingolipid homeostasis protein ORM2): western blot [Yeastract]; PMID 23737533, 24170807
- PAH1 (phosphatidate phosphatase PAH1): reverse transcription pcr,tag visualisation by enzyme assay [Yeastract]; PMID 21538248, 24170807, 24196957
- PCT1 (choline-phosphate cytidylyltransferase): chromatin immunoprecipitation assay,reverse transcription pcr [Yeastract]; PMID 24170807, 21538248, 30073202
- PGS1 (CDP-diacylglycerol--glycerol-3-phosphate 3-phosphatidyltransferase): chromatin immunoprecipitation assay,tag visualisation by enzyme assay [Yeastract]; PMID 24170807, 9799363, 9565583, 30073202
- PIK1 (1-phosphatidylinositol 4-kinase): reverse transcription pcr [Yeastract]; PMID 21538248, 24170807
- PIS1 (CDP-diacylglycerol--inositol 3-phosphatidyltransferase): reverse transcription pcr [Yeastract]; PMID 21538248, 24170807
- PLB1 (lysophospholipase): chromatin immunoprecipitation assay,reverse transcription pcr [Yeastract]; PMID 24170807, 21538248, 30073202
- PLB2 (lysophospholipase): array technology/partial DNA sequence identification by hybridization,reverse transcription pcr [Yeastract]; PMID 24170807, 21538248, 16880382
- PLB3 (lysophospholipase): chromatin immunoprecipitation assay,reverse transcription pcr [Yeastract]; PMID 24170807, 21538248, 30073202
- PLC1 (phosphatidylinositol phospholipase C): reverse transcription pcr [Yeastract]; PMID 21538248, 24170807
- PSD1 (phosphatidylserine decarboxylase 1): array technology/partial DNA sequence identification by hybridization,chromatin immunoprecipitation array,chromatin immunoprecipitation assay,reverse transcription pcr [Yeastract]; PMID 12399584, 24456840, 15343339, 12871953, 30073202, 24170807 and 1 more
- PSD2 (phosphatidylserine decarboxylase 2): array technology/partial DNA sequence identification by hybridization,chromatin immunoprecipitation assay,reverse transcription pcr [Yeastract]; PMID 24170807, 21538248, 16880382, 30073202
- RPS1A (40S ribosomal protein eS1 RPS1A): reverse transcription pcr [Yeastract]; PMID 21538248, 24170807
- RSF1 (Rsf1p): array technology/partial DNA sequence identification by hybridization,chromatin immunoprecipitation assay,tag visualisation by enzyme assay [Yeastract]; PMID 24456840, 30073202, 16880382, 16034810, 24170807
- RTG3 (Rtg3p): tag visualisation by enzyme assay [Yeastract]; PMID 20162531, 24170807
- SAC1 (phosphatidylinositol-3-phosphatase SAC1): reverse transcription pcr [Yeastract]; PMID 21538248, 24170807
- SLC1 (1-acylglycerol-3-phosphate O-acyltransferase SLC1): experimental interaction detection [Yeastract]; PMID 22057011, 24170807
- SNA3 (Sna3p): reverse transcription pcr [Yeastract]; PMID 23174187, 24170807
- STT4 (1-phosphatidylinositol 4-kinase STT4): reverse transcription pcr [Yeastract]; PMID 21538248, 24170807
- TDH2 (glyceraldehyde-3-phosphate dehydrogenase (phosphorylating) TDH2): chromatin immunoprecipitation assay,tag visualisation by enzyme assay [Yeastract]; PMID 24170807, 16034810, 30073202
- TGL3 (bifunctional triglyceride lipase/lysophosphatidylethanolamine acyltransferase): reverse transcription pcr [Yeastract]; PMID 21538248, 24170807
- TGL4 (triacylglycerol lipase): reverse transcription pcr [Yeastract]; PMID 21538248, 22057011, 24170807
- TGL5 (triacylglycerol lipase): reverse transcription pcr [Yeastract]; PMID 21538248, 24170807
- URA7 (CTP synthase URA7): tag visualisation by enzyme assay [Yeastract]; PMID 16034810, 24170807
- URA8 (CTP synthase URA8): chromatin immunoprecipitation assay,tag visualisation by enzyme assay [Yeastract]; PMID 24170807, 16034810, 30073202
- VHT1 (Vht1p): tag visualisation by enzyme assay [Yeastract]; PMID 16034810, 24170807
- VPS34 (phosphatidylinositol 3-kinase VPS34): reverse transcription pcr [Yeastract]; PMID 21538248, 24170807
- YCK2 (serine/threonine protein kinase YCK2): array technology/partial DNA sequence identification by hybridization,chromatin immunoprecipitation assay,northern blot,reverse transcription pcr,tag visualisation by enzyme assay [Yeastract]; PMID 24456840, 16880382, 30073202, 8188619, 24170807, 21538248 and 1 more
- YJU3 (acylglycerol lipase): experimental interaction detection [Yeastract]; PMID 22057011, 24170807

Transcription factor: INO2 (Ino2p)
